# mitochondrial glycyl-tRNA aminoacylation

Organism: Aspergillus nidulans FGSC A4
Source: Gene Ontology annotations
Aspect: biological process
Evidence codes: IEA electronic annotation

The process of coupling glycine to glycyl-tRNA in a mitochondrion, catalyzed by glycyl-tRNA synthetase. In tRNA aminoacylation, the amino acid is first activated by linkage to AMP and then transferred to either the 2'- or the 3'-hydroxyl group of the 3'-adenosine residue of the tRNA.

Genes annotated directly (1):
- ANIA_11125 (glycine--tRNA ligase): involved in, IEA

Identifier: GO:0070150
Parent terms: is a glycyl-tRNA aminoacylation; is a tRNA aminoacylation for mitochondrial protein translation
